Organism: Sus scrofa
Source: Gene Ontology annotations
Aspect: biological process
Evidence codes: IEA electronic annotation

Genes annotated directly: involved in, IEA (5):
ERCC4 SLX4 TERF2 TNKS TNKS2

Further genes annotated to more specific terms (13):
CTC1 DCP2 POT1 LOC102165761 TEN1 NAT10 TINF2 GNL3L TERF1 PIF1 STN1 HNRNPA1 ACD

GO term: negative regulation of telomere maintenance via telomere lengthening
Any process that stops, prevents or reduces the frequency, rate or extent of telomere maintenance via telomere lengthening.
Identifier: GO:1904357
Synonyms: down regulation of telomere maintenance via telomere lengthening; down-regulation of telomere maintenance via telomere lengthening; downregulation of telomere maintenance via telomere lengthening
Parent terms: is a negative regulation of telomere maintenance; is a regulation of telomere maintenance via telomere lengthening
Regulates: negatively regulates telomere maintenance via telomere lengthening
Child terms with annotated genes: negative regulation of telomere maintenance via telomerase (14)
